Gene set: PMC5436210 F2
Species: Homo sapiens
Database: Enrichr library PFOCR Pathways 2023
Study: PMC5436210
Set type: genes read from a pathway figure of a published paper
Resource: https://pfocr.wikipathways.org/

Genes (26):
- ACACA (acetyl-CoA carboxylase alpha)
- AQP4 (aquaporin 4)
- ATG2B (autophagy related 2B)
- CARD11 (caspase recruitment domain family member 11)
- CASP2 (caspase 2)
- FASN (fatty acid synthase)
- GADD45G (growth arrest and DNA damage inducible gamma)
- HBEGF (heparin binding EGF like growth factor)
- IDH2 (isocitrate dehydrogenase (NADP(+)) 2)
- ITK (IL2 inducible T cell kinase)
- KMT2C (lysine methyltransferase 2C)
- MAFB (MAF bZIP transcription factor B)
- MTDH (metadherin)
- PGF (placental growth factor)
- PPARGC1A (PPARG coactivator 1 alpha)
- PURA (purine rich element binding protein A)
- RPS6 (ribosomal protein S6)
- RUNX1 (RUNX family transcription factor 1)
- SCD (stearoyl-CoA desaturase)
- SIRT1 (sirtuin 1)
- SMAD2 (SMAD family member 2)
- SMAD3 (SMAD family member 3)
- SOS1 (SOS Ras/Rac guanine nucleotide exchange factor 1)
- SSB (small RNA binding exonuclease protection factor La)
- TP53 (tumor protein p53)
- WEE1 (WEE1 G2 checkpoint kinase)
